Organism: Danio rerio
Source: Alliance of Genome Resources disease annotations
Further genes annotated only to more specific terms: 333
Evidence codes: IEA electronic annotation

Associated genes (12):
- fgf9 (fibroblast growth factor 9): implicated via orthology, IEA based on FGF9 (Hsa)
- hrasa (HRas proto-oncogene, GTPase a): implicated via orthology, IEA based on Ras85D (Dme)
- hrasb (HRas proto-oncogene, GTPase b): implicated via orthology, IEA based on Ras85D (Dme)
- lats1 (large tumor suppressor kinase 1): implicated via orthology, IEA based on wts (Dme)
- lats2 (large tumor suppressor kinase 2): implicated via orthology, IEA based on wts (Dme)
- llgl1 (LLGL scribble cell polarity complex component 1): implicated via orthology, IEA based on l(2)gl (Dme)
- llgl2 (LLGL scribble cell polarity complex component 2): implicated via orthology, IEA based on l(2)gl (Dme)
- nras (NRAS proto-oncogene, GTPase): implicated via orthology, IEA based on Ras85D (Dme)
- ppargc1a (peroxisome proliferator-activated receptor gamma, coactivator 1 alpha): marker via orthology, IEA based on PPARGC1A (Hsa)
- sav1 (salvador family WW domain containing protein 1): implicated via orthology, IEA based on sav (Dme)
- scrib (scribble planar cell polarity protein): implicated via orthology, IEA based on scrib (Dme)
- zgc:55558 (zgc:55558): implicated via orthology, IEA based on Ras85D (Dme)

Disease: kidney cancer
A urinary system cancer that is located in the kidney.
Identifier: DOID:263
Synonyms: cancer of kidney; cancer of the kidney; kidney cancers; malignant neoplasm of kidney except pelvis; malignant tumour of kidney; renal cancer
Parent terms: is a urinary system cancer; is a Kidney Neoplasms
Child terms with annotated genes: nephroblastoma (78); childhood kidney cancer (5); renal carcinoma (295)
